Organism: Canis lupus familiaris
Source: Gene Ontology annotations
Aspect: biological process
Evidence codes: IEA electronic annotation; ISS sequence or structural similarity

Genes annotated directly (5):
- HIF1A (hypoxia inducible factor 1 subunit alpha): involved in, IEA
- IL1B (interleukin 1 beta): involved in, IEA; ISS
- IL6 (interleukin 6): involved in, IEA; ISS
- IL6R (interleukin 6 receptor): involved in, IEA
- TNF (tumor necrosis factor): involved in, ISS; IEA

GO term: vascular endothelial growth factor production
The appearance of vascular endothelial growth factor production due to biosynthesis or secretion following a cellular stimulus, resulting in an increase in its intracellular or extracellular levels.
Identifier: GO:0010573
Synonyms: VEGF production
Parent terms: is a cytokine production
